Organism: Rattus norvegicus
Source: Rat Genome Database disease ontology annotations
Evidence codes: ISO sequence orthology

Genes annotated directly (1):
- Gpr156 (G protein-coupled receptor 156): ISO from ClinVar; ISO from OMIM

Disease: autosomal recessive nonsyndromic deafness 121
An autosomal recessive nonsyndromic deafness characterized by congenital or prelingual moderate sensorineural hearing loss that has material basis in homozygous or compound heterozygous mutation in the GPR156 gene on chromosome 3q13.
Identifier: DOID:0070675
Synonyms: DEAFNESS, AUTOSOMAL RECESSIVE 121; DFNB121; HEARING LOSS, AUTOSOMAL RECESSIVE 121
Parent terms: is a autosomal recessive nonsyndromic deafness
